microRNA set: UGGGGGC
Species: Mus musculus
Database: miEAA, miRBase Seed family mature

microRNAs (1):
mmu-miR-7069-5p
